juvenile myoclonic epilepsy 10
Mus musculus, Alliance of Genome Resources disease annotations

A juvenile myoclonic epilepsy that has material basis in heterozygous mutation in ICK on chromosome 6p12.1.

Identifier: DOID:0111325
Synonyms: EJM10
Parent terms: is a juvenile myoclonic epilepsy
Evidence codes: IEA electronic annotation

Associated genes (1):
- Cilk1 (ciliogenesis associated kinase 1): implicated via orthology, IEA based on CILK1 (Hsa)
